Gene list: ZNF605 human tf ARCHS4 coexpression
Species: Homo sapiens
Database: Enrichr library ARCHS4 TFs Coexp
Set type: genes whose expression correlates most with the named gene across public RNA-seq samples
Resource: http://amp.pharm.mssm.edu/archs4

Genes (299):
AC008565.1, AC016712.1, AC073065.3, AC079150.2, AC110926.4, AC111200.2, AC156455.2, ACBD7, ADAMTS4, ADAMTSL3, AGO3, AKAP9, ALG14, AP006285.1, AP006285.2, AP3B2, AP4S1, ASB18, ASB3, ASPA, ASTN2, ATP1A4, BAZ2B, BMS1P1, C12orf60,
C12orf76, C15orf40, C1orf146, C2CD3, C2orf81, C2orf92, C4orf36, C5AR2, CA5A, CABP7, CACNG8, CATSPERG, CBFA2T2, CCDC122, CCDC90B, CCNB3P1, CDKL5, CEACAM22P, CFAP69, CFAP97D1, CHRNA7, CHST12, CLN5, CMB9-22P13.1, CNKSR3,
COX18, CRYBB2P1, CSRNP3, CTB-134H23.3, CTC-281F24.3, CTD-2245F17.3, CTD-2521M24.4, CYB5R5, CYP46A1, CYSLTR1, DAAM1, DDX25, DISP2, DMAC2L, DNAJC24, DRAXIN, EBF1, EFCAB11, ELL2P1, EPB41L4A, F2RL3, FAM161A, FAM221A, FAM228B, FBXL18,
FBXL20, FGD4, FOXL2NB, FRK, FRRS1L, FTO, GEMIN6, GK5, GLB1L3, GLIPR1L2, GNRHR2, GOSR1, GPR137C, GSTO2, GTF2IP7, GTF2IRD2, HCAR1, HECW1, HELB, HERC2P5, HERC2P8, HMGB1P39, HNRNPA1P54, HTN1, HYKK,
IDO2, INO80C, INTU, IQCF3, IZUMO2, KAT7, KB-1980E6.2, KCNE4, KCNV1, KCTD19, KIAA1328, KIAA1958, KIF3A, KIF6, KIR3DX1, KPNA5, KRT39, LDHAL6CP, LHX2, LINC02210, LRRC57, LRTOMT, LYRM4, MAP1B, MAP6,
MAPKAPK5, MBD5, MCF2L2, MDS2, MED15P9, METTL2B, MGAT4C, MGC2752, MIPOL1, MMS22L, MORN3, MPLKIP, MPV17L, MRPS17P1, NEDD4, NEK5, NF1P10, NF1P7, NKAP, NLGN1, NOPCHAP1, NPFFR1, NSRP1, NTRK3, NUGGC,
ODF2L, OLA1P3, OPA3, OPHN1, OR7E125P, ORC4, OVOL3, P2RX5-TAX1BP3, PCDHA10, PCDHA4, PCDHA9, PCDHB1, PCDHGA6, PDE11A, PDE4C, PEX26, PGAP1, PGBD4, PIAS2, PKD1L2, PLA2G4C, PLEKHA1, PLEKHD1, PRRG1, PSMC1P7,
PTBP2, PUS7L, RAD51D, RASGRP3, RNF170, RP11-1016B18.1, RP11-111M22.2, RP11-153I24.5, RP11-153M7.3, RP11-15G8.1, RP11-255H23.5, RP11-2I17.1, RP11-307A17.2, RP11-331G2.6, RP11-365F18.3, RP11-386I23.1, RP11-484L7.2, RP11-507M3.1, RP11-566K19.12, RP11-586D19.1, RP11-749H20.3, RP4-785G19.2, RP5-1000K24.2, RPAIN, RPAP2,
RPL21P122, RPS6KA5, SANBR, SBF2, SENP7, SHE, SHISA9, SLC14A2, SLC1A6, SLC25A16, SLC35E3, SLC36A2, SLC71A3P, SLC9A4, SLFN12L, SOX11, SPACA6, SPATA6L, SPATS2, SPINK9, SPIRE2, SPRYD4, SRGAP3, SSTR2, TBC1D8B,
TCEANC2, TCF23, TCTN2, TLCD2, TMEM105, TMEM106B, TMEM116, TMEM145, TMEM192, TMEM212, TMEM213, TMEM68, TMPRSS11BNL, TOR1AIP2, TRIM73, TSLIG3C, TUT4, TVP23C, USHBP1, USP8, WDPCP, WTIP, XKR9, XPNPEP3, YIPF4,
YWHAQP5, ZBTB20, ZBTB25, ZBTB8A, ZBTB8B, ZC3H6, ZKSCAN3, ZNF225, ZNF26, ZNF268, ZNF283, ZNF286B, ZNF292, ZNF320, ZNF329, ZNF347, ZNF37A, ZNF37BP, ZNF382, ZNF383, ZNF431, ZNF445, ZNF471, ZNF506, ZNF527,
ZNF554, ZNF556, ZNF562, ZNF665, ZNF667, ZNF674, ZNF677, ZNF70, ZNF713, ZNF716, ZNF726, ZNF766, ZNF774, ZNF785, ZNF788P, ZNF791, ZNF793, ZNF8, ZNF814, ZNF844, ZNF850, ZNF891, ZNF90P3, ZSCAN20
